glutathione dehydrogenase (ascorbate) activity
Canis lupus familiaris, Gene Ontology annotations

Catalysis of the reaction: dehydroascorbate + 2 glutathione = L-ascorbate + glutathione disulfide.

Identifier: GO:0045174
Synonyms: dehydroascorbate reductase activity
Parent terms: is a glutathione disulfide oxidoreductase activity; is a antioxidant activity; is a oxidoreductase activity, acting on a sulfur group of donors, quinone or similar compound as acceptor
Aspect: molecular function
Evidence codes: IBA biological aspect of ancestor; IEA electronic annotation

Genes annotated directly (1):
- GSTO2 (glutathione S-transferase omega 2): enables, IEA; IBA

Genes annotated directly: enables, IEA (5):
- A0A8I3MPJ5
- A0A8I3NWL4
- A0A8I3NY67
- GSTO1 (glutathione S-transferase omega 1)
- LOC119870527 (chloride intracellular channel protein 1)
